# endocytic vesicle lumen

Organism: Homo sapiens
Source: miEAA, miRPathDB GO Cellular component mature

microRNAs (4):
- hsa-miR-152-3p
- hsa-miR-16-5p
- hsa-miR-3179
- hsa-miR-6732-5p
